pathogen-derived receptor ligand activity
Dictyostelium discoideum, Gene Ontology annotations

The activity of a pathogen-derived entity that interacts with a host receptor to activate effector-triggered immunity.

Identifier: GO:0140295
Parent terms: is a receptor ligand activity
Aspect: molecular function
Evidence codes: IDA direct assay

Genes annotated directly (2):
- carA-1 (G-protein-coupled receptor): enables, IDA (negatively regulates cell migration) PMID:37866633
- carA-2 (G-protein-coupled receptor): enables, IDA (negatively regulates cell migration) PMID:37866633
